P12-ICHIKAWA
Homo sapiens, Harmonizome dataset COSMIC Cell Line Gene Mutation Profiles

Human T cell leukemia; established from the peripheral blood of a 7-year-old boy with acute lymphoblastic leukemia (ALL). (BRENDA Tissue and Enzyme Source Ontology, BTO_0002839)

Set type: cell line
Association: gene-cell line associations by mutation of gene in cell line
Measurement: gene mutation by data aggregation

Genes (568):
CEMIP, MRPS5, KIF7, SERP1, USH2A, CADPS2, EXOC6B, SLF1, LOXL1, TIAM1, MUC4, CNP, LRRIQ3, ALLC, DOCK9, CRYBB3, H3C2, ATP5F1E, TKFC, CCNYL2, SMPD1, ZNF415, PSMB10, MAK16, COL6A3,
SLC16A13, NIBAN1, FBXW7, PRB2, BICC1, CDK11A, GDA, ZSCAN12, SENP6, FIGN, SYNPO, PTTG1IP, KMT2D, FCGR3A, PKD1L1, POGZ, STH, IMPG1, NPAS2, EPHA5, SAXO1, CAMK2A, USP5, PHOX2B, CNEP1R1,
CDK11B, PLCB2, ELMO1, STAB2, ROBO1, UBQLN4, OTOF, TMEM119, RCL1, LOXHD1, PIK3C3, TTLL5, EVPL, LAMB1, RAB11FIP3, IL10, SLC22A3, FCSK, FASN, CCDC144A, C2CD2L, ABCB9, EXOSC9, GPR149, CAPRIN1,
FSHR, COL25A1, TMEM54, NFE2L2, SORBS1, RRP1, S100A1, DMD, AURKAIP1, IQGAP3, CACNA1E, HCLS1, HAPLN1, GNL2, ANKRD42, LRRC23, LIPM, DLX2, ADGRV1, NAA15, PPL, TP53BP2, UNC5D, SIRPA, ATP6V1G1,
CMYA5, ZNF507, CNR1, ABCB1, TST, EFS, KLHL11, YTHDC1, PPFIA3, ITGAX, CREB5, WASHC2A, ARNT2, EPX, CFB, BIRC2, EFCAB6, RYR1, PTCH2, MUC2, MPP3, FAM24A, OPRK1, KLHL1, DTNB,
FBN3, POTEE, AFDN, MZT2A, OSBPL11, SP100, TRPC4AP, EPHX1, PSMG2, ADCY4, ZNF69, PPP1R10, SFMBT1, SLC12A1, SPATA7, ADRA1A, RYR2, GRM5, HMMR, LAMA1, SLC10A7, ACSF2, JAG2, CYP2A13, FOXO4,
EXOSC3, SIM1, ALDH8A1, OR10Z1, EVC2, PIP4P2, OBSCN, ABCA1, CIITA, PTPRQ, AAGAB, COG8, NLRP12, GMFB, CYP21A2, ANKRD44, CES5A, STK39, DSCAML1, PRAMEF1, KLK5, ZNF622, GCAT, COL15A1, TEAD2,
MYLK3, TTC28, HUNK, SLC27A2, XIRP2, ARHGAP20, CYP8B1, COL22A1, HSPA9, GABRA1, TRMT1, ANKRD26, PC, RELL2, DOP1B, RETSAT, MUC5AC, RGS2, ENAM, DCAF12L1, SOX9, EFCAB5, CCDC80, ETV5, SKAP2,
KIDINS220, HERC1, COL20A1, ENDOV, KAZN, MYO5C, SNX27, TPRXL, MGAT4B, AK9, ZNF85, ENTPD8, MUC17, NYNRIN, OR10H5, OR10H3, CTSZ, GRID2, KRTAP10-9, EVC, SETD5, CAMTA2, NUMB, COLEC10, UBXN8,
PACSIN1, NIPBL, ZNF609, XCL1, OPLAH, TCP11, TIAM2, NOM1, TLE3, COL18A1, ACLY, MAML2, CFAP65, DNAH11, UBE3B, RNF213, KRABD3, TRPC6, PSTPIP1, SLC12A8, CYP27A1, GRK7, RHBDL3, SLC17A4, SECISBP2,
C9, PALD1, THAP4, AGA, OCA2, ADAM15, OR1N1, C1QTNF6, RNMT, DRAM2, GTF2H4, RASGRP1, AMDHD2, UBR2, NCAPH, TNRC18, ZFHX3, DAAM2, EIF3M, METAP1D, PDXDC2P-NPIPB14P, FCER2, PUS7, RUNX1, MYC,
FARS2, ARCN1, ZKSCAN2, ITSN1, DNAH7, PDIA2, AKAP12, KNTC1, UBN2, ATF7IP2, SAAL1, HCRTR2, ZNF440, NPC1L1, PLD1, PPP1R3B, CDC37, ZNF215, HLA-C, SLC1A7, MYO18B, MTF2, MACC1, MAP3K9, SALL1,
SLC25A47, CCPG1, TTN, HECW2, CWC22, COL6A2, BIN3, ZNF99, YJU2B, DPH6, ZNF550, COASY, SLC6A11, NRXN3, SMAD4, ATP1A2, EFNB2, EDC4, ZCCHC8, KCNB1, PARP14, ZNF534, ADAMTS2, ABCC11, CTTNBP2,
SYN3, GPR18, ARHGAP5, CDC16, ZNF687, NCKIPSD, RPRD2, PLAG1, MYH2, HBG2, MRPL50, TLE6, CAMKMT, TDRD6, SOCS7, PCDHGA7, EPCAM, GCDH, DNAH1, MYH3, OTOGL, ADAMTS18, TGFBRAP1, DNAI4, MYO9A,
SMC2, ATAD3C, TOB2, PRDM10, JUP, ACSM1, UBE2SP2, MCF2L, BCR, KCMF1, PLA2G15, PVRIG, SLC35D1, ITGA2B, AGPAT5, SLC38A10, ADGRL4, FAM90A20, GAN, SQLE, PNMA2, ADAMTSL2, IL17A, MLYCD, ZNF841,
EPHA3, ZNF521, WDR81, SCAMP5, NARF, CHD6, ZBTB21, EHD2, INTS1, MATCAP2, OR10A7, COL14A1, PAPPA, OR4K2, BRDT, ADAMTS1, SHROOM2, ALMS1, SULF2, RNF214, SMOX, SPATA17, UBR4, MAN1A1, GRK2,
CLCN6, NRSN1, ARID5B, PKD1L3, RUFY1, PHF20, USP20, SLC1A6, WDR1, VEGFB, MACF1, BRIP1, RPP14, TMEM184A, ZNF432, PCLO, SIPA1L2, AKAP9, NLRP7, NDUFS2, B3GAT1, CHKB, LAMA2, INPP5B, KRT6B,
UBA6, AFAP1L2, CD248, CDK3, ARRB2, HGS, TXLNB, TSR1, AQR, AKR7L, NAALAD2, FLG, PAF1, UGGT1, CECR2, CRY2, WNK4, CSAD, ARHGEF1, RGS11, GPRASP2, NSD3, MDGA1, NPHS2, MYO1B,
TRIP12, RIOX2, LPAR1, ATXN3L, TECPR1, DUSP8, LPCAT1, DAB2IP, MRPL54, SCARA5, BAX, FRAS1, DBNL, PGAP6, APOA4, ODAD2, ADCY5, MROH7, EFR3A, MICU2, KIRREL2, STEAP1B, ZNF319, NUTM2G, TIPARP,
MFN2, GAS2L2, ATAD5, REV3L, PRAMEF11, TTC21B, TMUB1, FAM193A, MCC, MUC5B, GLT1D1, SCUBE1, TTF2, CRBN, CHD2, SLC25A33, OR10J5, RUNX2, EDN1, CLUH, RPL4, TACC2, KIAA1217, OLAH, MPP1,
IFT20, NDUFA13, SPEN, MIB2, PTPRD, TP53, PCDH7, GALNT6, FRMD6, ZNF487, RPS6KL1, CARS2, CCDC180, YAP1, LRP12, RIMS2, TMEM94, OR2AG1, ADCY9, HMCN1, HRC, CUX2, ERCC6L2, MEF2A, APC,
PLEC, PHF21B, CACNG1, HSD11B2, MSRB3, MLX, PHIP, MRPL10, NRAS, BRAF, PCDHGC5, EXPH5, TDRD9, CLSTN2, GRIN2C, ART3, TKTL2, CACNA1A, SPTBN5, OR4N4, TCTN2, SOX30, AHNAK2, GBX1, DVL1,
NUP85, GOLGA8A, OR13C2, ATE1, ZNF551, TRAPPC3L, MED24, PADI3, PTPN5, NUBP1, ACTN3, XKR5, POTEF, APOD, TRAK2, ZNF845, RHAG, IL18BP
